Organism: Homo sapiens
Source: Enrichr library lncHUB lncRNA Co-Expression
Set type: genes whose expression correlates most with the named gene across public RNA-seq samples
Resource: https://amp.pharm.mssm.edu/lnchub/

Genes (100):
GPR18, LIN7C, ANKRD61, WDR74, ADAM20, N4BP2L2, PLEKHA3, PRSS48, ZNF852, ZNF493, OR1L6, KCNRG, POU5F2, ACTR3C, PHC3, ZNF484, SNX13, GDAP2, TAS2R20, BLTP1, INO80D, TAS2R31, LCOR, NEBL, SHPRH,
PBOV1, ZNF782, RC3H1, ANKRD36, GJA9, TAS2R50, PLCZ1, ZNF891, TYW5, CPLANE1, DIP2C-AS1, MON2, USP45, BRAF, OR1B1, OCLM, ZBTB37, KMT2C, MYSM1, NOTCH2NLA, ZBED6, ALMS1, PUS7L, VPS13A, ANKAR,
TAS2R13, USF3, ZNF460, ZNF283, ANKRD36B, EXPH5, SPATA31G1, FSIP2, ZNF587B, TAS2R46, ZDHHC21, RBM12B, NFAT5, C11orf65, CCDC144A, TAS2R3, ZNF91, ZNF717, MBD5, GCNT7, SPDYE5, ELOA2, VPS13C, PURA, NHLRC2,
ERCC6L2, ZNF518A, VPS13B, RGPD6, ZBTB20, HAPSTR1, ZNF124, BIRC6, SPMIP2, SPDYE1, DGKH, GPR82, ARL13A, TAS2R4, TAS2R30, CCDC7, UBN2, MAK, BRWD1, MAP3K2, ANKRD36C, LPP, GPR52, TAS2R19, SLC9C1

Gene list: MAGI1-AS1
